# retinal vein occlusion

Organism: Mus musculus
Source: Rat Genome Database disease ontology annotations
Evidence codes: IAGP association of genotype and phenotype; ISO sequence orthology

Blockage of the RETINAL VEIN. Those at high risk for this condition include patients with HYPERTENSION; DIABETES MELLITUS; ATHEROSCLEROSIS; and other CARDIOVASCULAR DISEASES.

Genes annotated directly (18):
- Aqp1 (aquaporin 1): ISO PMID:21487926
- Aqp4 (aquaporin 4): ISO PMID:21487926
- Crp (C-reactive protein, pentraxin-related): ISO PMID:6720266
- F2 (coagulation factor II): ISO PMID:22800650
- F5 (coagulation factor V): ISO PMID:10511031; ISO from CTD PMID:12022286 | onset, ISO PMID:16113792
- Fgf2 (fibroblast growth factor 2): ISO PMID:10342378
- Il1b (interleukin 1 beta): ISO PMID:21487926
- Il6 (interleukin 6): ISO PMID:21487926
- Itga2 (integrin alpha 2): ISO from CTD PMID:12928694 | susceptibility, ISO PMID:12928694
- Kcnj10 (potassium inwardly-rectifying channel, subfamily J, member 10): ISO PMID:21487926
- Mmp2 (matrix metallopeptidase 2): ISO PMID:23791966
- Mthfr (methylenetetrahydrofolate reductase): susceptibility, ISO PMID:10485556
- Nrp1 (neuropilin 1): IAGP from MouseDO
- Pon1 (paraoxonase 1): ISO PMID:18084236 | susceptibility, ISO PMID:23441121
- Serpine1 (serine (or cysteine) peptidase inhibitor, clade E, member 1): susceptibility, ISO PMID:15213845; ISO PMID:16244763
- Serpinf1 (serine (or cysteine) peptidase inhibitor, clade F, member 1): ISO PMID:21275514
- Vegfa (vascular endothelial growth factor A): ISO from CTD PMID:16680105; ISO PMID:21487926
- Vegfb (vascular endothelial growth factor B): ISO PMID:21487926

Shown not to apply (3):
- F2 : no association, ISO PMID:14994919
- F5 : no association, ISO PMID:10634550
- Mthfr : no association, ISO PMID:23289804; ISO PMID:24250697

Further genes annotated to more specific terms (1):
- Proc (protein C)

Identifier: DOID:1727
Synonyms: occlusion of retinal vein; retinal vein occlusions; retinal vein thrombosis; RVO; thrombosis of retinal vein
Parent terms: is a retinal vascular occlusion; is a Venous Thrombosis
Child terms with annotated genes: venous tributary occlusion of retina (1); central retinal vein occlusion (2)
